Organism: Homo sapiens
Source: Enrichr library DisGeNET
Set type: genes associated with a disease
Resource: https://www.disgenet.org

Genes (54):
- GRM8 (glutamate metabotropic receptor 8)
- NTS (neurotensin)
- USP5 (ubiquitin specific peptidase 5)
- SLC6A1 (solute carrier family 6 member 1)
- CHRNA4 (cholinergic receptor nicotinic alpha 4 subunit)
- LOC107987479 (cytochrome P450 2D6)
- AVPR1A (arginine vasopressin receptor 1A)
- COX5A (cytochrome c oxidase subunit 5A)
- OPRD1 (opioid receptor delta 1)
- IL6 (interleukin 6)
- TAT (tyrosine aminotransferase)
- NPVF (neuropeptide VF precursor)
- CPOX (coproporphyrinogen oxidase)
- TRPV1 (transient receptor potential cation channel subfamily V member 1)
- HCN1 (hyperpolarization activated cyclic nucleotide gated potassium channel 1)
- EDNRB (endothelin receptor type B)
- ABCB1 (ATP binding cassette subfamily B member 1)
- CYP2D6 (cytochrome P450 family 2 subfamily D member 6 (gene/pseudogene))
- TAP2 (transporter 2, ATP binding cassette subfamily B member)
- CA8 (carbonic anhydrase 8 (inactive))
- SLC12A5 (solute carrier family 12 member 5)
- EDN1 (endothelin 1)
- COX8A (cytochrome c oxidase subunit 8A)
- CYP2C9 (cytochrome P450 family 2 subfamily C member 9)
- SCN9A (sodium voltage-gated channel alpha subunit 9)
- OPRK1 (opioid receptor kappa 1)
- OPRPN (opiorphin prepropeptide)
- QRFP (pyroglutamylated RFamide peptide)
- PNOC (prepronociceptin)
- CYP2B6 (cytochrome P450 family 2 subfamily B member 6)
- GRM2 (glutamate metabotropic receptor 2)
- SEC14L3 (SEC14 like lipid binding 3)
- CYP3A4 (cytochrome P450 family 3 subfamily A member 4)
- MC1R (melanocortin 1 receptor)
- DRD2 (dopamine receptor D2)
- GAD2 (glutamate decarboxylase 2)
- CYP3A5 (cytochrome P450 family 3 subfamily A member 5)
- SMR3B (submaxillary gland androgen regulated protein 3B)
- UGT2B7 (UDP glucuronosyltransferase family 2 member B7)
- OPRM1 (opioid receptor mu 1)
- P2RX2 (purinergic receptor P2X 2)
- LIF (LIF interleukin 6 family cytokine)
- CHRNA6 (cholinergic receptor nicotinic alpha 6 subunit)
- COMT (catechol-O-methyltransferase)
- FAAH (fatty acid amide hydrolase)
- OPRL1 (opioid related nociceptin receptor 1)
- POMC (proopiomelanocortin)
- IL2 (interleukin 2)
- GCH1 (GTP cyclohydrolase 1)
- ATAT1 (alpha tubulin acetyltransferase 1)
- NPFF (neuropeptide FF-amide peptide precursor)
- SPINT2 (serine peptidase inhibitor, Kunitz type 2)
- PPARA (peroxisome proliferator activated receptor alpha)
- CNR2 (cannabinoid receptor 2)

Set: Agnosia for Pain
